Gene list: DNAJB2
Species: Homo sapiens
Database: Enrichr library BioPlex 2017
Set type: proteins that physically interact with the named protein or belong to its complex
Resource: http://bioplex.hms.harvard.edu/

Genes (15):
BIRC2, DNAJB6, DNAJB8, RLIM, UBB, RNF19B, TRAF2, TRO, RFWD3, GLB1, NSMCE4A, SACK1H, CTSA, LACC1, ZFTRAF1
